TNS1 (Homo sapiens): relations recorded in curated interaction databases

TNS1 interacts with ABRAXAS2 (IntAct/BioGRID) [PMID 27880917]; AR (IntAct/BioGRID) [PMID 24728074]; ATF2 (BIND) [PMID 15546613]; BABAM1 (IntAct/BioGRID) [PMID 27880917]; BCAR1 (BioGRID/HPRD) [PMID 8810278, 11493697]; BRCC3 (IntAct/BioGRID) [PMID 27880917]; CAPN2 (IntAct/HPRD) [PMID 11023826]; CSK (IntAct/BioGRID) [PMID 27880917, 36736316]; CTNNAL1 (IntAct/BioGRID) [PMID 27880917]; CTNNB1 (BIND) [PMID 15735679]; DLC1 (IntAct/DIP) [PMID 17517630]; DMD (IntAct/BioGRID) [PMID 27880917]; DTNB (IntAct/BioGRID) [PMID 27880917]; E2F1 (BIND) [PMID 11799067, 15619620]; E2F3 (BIND) [PMID 11799067]; E2F4 (BIND) [PMID 11799067, 15525513, 15782160]; EGFR (BioGRID) [PMID 22973453]; ERBB2 (BioGRID) [PMID 22973453]; ERBB3 (BioGRID) [PMID 22973453]; ERBB4 (BioGRID) [PMID 22973453]; ESR1 (BIND) [PMID 15345050]; FLI1 (BIND) [PMID 16007217]; FLT3 (IntAct) [PMID 28086240]; FOXO3 (BIND) [PMID 15688014]; FRS3 (IntAct/BioGRID) [PMID 25814554].
TNS1 interacts with GAB1 (IntAct/BioGRID) [PMID 24728074]; HDAC6 (BioGRID) [PMID 35676659]; HIF1A (BIND) [PMID 15780936]; HNF4A (BIND) [PMID 14988562]; INS (BioGRID) [PMID 32457219]; JUN (BIND) [PMID 15546613]; KCNC3 (BioGRID) [PMID 33961781]; KIT (IntAct/BioGRID) [PMID 24728074]; KLF10 (IntAct/BioGRID) [PMID 21900206]; LMNA (IntAct/BioGRID) [PMID 30021884]; MBD1 (BIND) [PMID 14633992]; MBD2 (BIND) [PMID 14633992]; MBD3 (BIND) [PMID 14633992]; MECP2 (BIND) [PMID 14633992]; MET (IntAct/BioGRID) [PMID 24728074]; MYC (BIND) [PMID 15780936]; NPHP1 (BioGRID/HPRD) [PMID 11493697]; OSGEP (IntAct/BioGRID) [PMID 21900206]; PCNA (IntAct) [PMID 26030842]; POLR2A (BIND) [PMID 15899964]; PPP1CA (IntAct) [PMID 25593058]; PPP1CC (IntAct/BioGRID) [PMID 21382349]; PTK2 (HPRD) [PMID 9553131]; RBL2 (BIND) [PMID 15525513]; SNTB1 (IntAct/BioGRID) [PMID 27880917].
TNS1 interacts with SNTB2 (IntAct/BioGRID) [PMID 27880917]; SORBS3 (IntAct/BioGRID) [PMID 27880917]; SP1 (BIND) [PMID 15780936]; TAF1 (BIND) [PMID 15899964, 15988478]; TNS2 (BioGRID) [PMID 27432908]; TP53 (BIND) [PMID 15780936, 16009130]; TRIM67 (BioGRID) [PMID 36215168]; UTRN (IntAct/BioGRID) [PMID 27880917]; VIRMA (BioGRID) [PMID 29507755]; WDR5 (BioGRID) [PMID 33022573]; WNK1 (IntAct) [PMID 20936779]; YWHAZ (BioGRID) [PMID 20936779].